Organism: Homo sapiens
Source: Harmonizome dataset Pathway Commons Protein-Protein Interactions
Set type: interacting protein
Association: protein-protein associations from low-throughput or high-throughput protein-protein interaction data
Measurement: association by data aggregation

Genes (111):
HNRNPU VPS35 SYNCRIP VHL STAT3 ATP6V1C1 OSBPL9 CS GBF1 SIPA1L1 SEPSECS SMURF1 STAU1 CHD3 DDX17 MAX TRIP12 PABPC4 HSP90AB1 HNF4A FBXO45 RAE1 TCEAL1 HNRNPD XIAP
TAF1 BUB3 NUP153 TCEAL2 DHX30 HNRNPK PRMT1 PKN2 KEAP1 ENO1 USP7 KIAA0930 AHR POLR1C RAD50 ILF3 DDX21 OLA1 YBX1 PARP1 CDC27 GTSE1 THRAP3 SSX2IP OSBPL10
SHMT2 ATAD3B IGF2BP1 UPF1 ZC3HAV1 LUC7L2 POLR2A KCTD6 USP11 EIF4B POLR1A AMOT HNRNPA1 DDX49 UBC DHX36 OTUD1 SEC61A1 TCEAL4 MRE11 HNRNPL RPL6 HNRNPM USP4 ACTB
MYCBP2 MPHOSPH9 MYO6 NET1 PFN2 RBM17 MYC TRA2B HSPA8 GIGYF2 ILF2 MYH9 HNRNPUL1 ELAVL1 NCBP1 HNRNPF DHX9 LARP1 ZNF24 HNRNPR EIF2AK2 HNRNPC G3BP2 SPRYD3 FBXO6
VIM PGAM5 HNRNPAB TP53 FARSA PAN2 LRPPRC POLR1B RBMX POLR2E POLR1H

Set: IVNS1ABP
influenza virus NS1A binding protein.  (NCBI Entrez Gene Database, 10625)
Link: http://www.ncbi.nlm.nih.gov/gene/10625
